Organism: Homo sapiens
Source: Enrichr library ChEA 2022
Set type: target genes near binding peaks of a transcription factor in ChIP experiments
Resource: https://maayanlab.cloud/chea3/

Genes (1580):
MPO, DDX56, GUCY2C, HOXB8, FAM167B, OASL, SDHA, CYP4F11, DRC2, BMP2K, RRAGD, OCLN, ERI3, SIGLEC5, BEND4, VPS35, RNF213, FBLIM1, FBXL5, ZSCAN23, SORT1, TPH1, CLUL1, RNF31, CDCA7,
VPS53, IVL, DHFR, RB1, ZNF234, MAGEA8, FAM13C, SUZ12, GUCA1A, KANK4, ATG3, ZNF592, EPS15L1, CD28, MLNR, B3GALNT1, KRT83, PEX3, CYGB, MAPKAP1, NGF, PSME2, DPP3, CABP2, CFAP184,
BTD, SERPINB4, UGT1A4, ACADS, BRF2, MKX, OR2A14, SLC16A9, IFI27L2, ARMC7, EGFR, ARG2, MDK, C1QL1, PUM2, DHX15, ZNF610, EXT2, ORM2, PATL1, CBY1, ADPGK, NIPSNAP3A, CLEC1A, ATF7IP2,
CRISP2, CYP51A1, MRPL33, DMKN, ATF7, AQP11, CMPK1, TBX21, SPESP1, NUCB1, KLF17, PPIL6, ZNF620, PRKACB, NIPAL4, ERGIC1, CALHM2, DAZAP2, HOXD13, KLRD1, ATP1A4, STON1, GABBR1, AK5, WWC1,
FAM81B, IGF1, DDC, IQGAP2, DHRS13, ODF1, WDR24, SNIP1, MDFIC, ABHD3, RALY, GUK1, ZNF347, KIF2A, SMCP, SMPDL3B, IRF6, BAIAP2L2, NOL7, MCOLN2, NCOA7, DDN, WDR12, CSN3, SCOC,
DHRS4L2, GTF2H2C, SUN5, G0S2, WFDC13, GLB1L3, ME3, QPRT, CPM, AP1B1, RCOR3, PSMA6, SLC6A20, MEA1, VDAC3, SH3BGRL2, CES3, DYNC1H1, MAN2B1, GREB1L, ALPL, ARF3, B3GAT1, CALCOCO2, ZBED5,
SRRM3, UGT1A7, NEIL2, CYP3A4, SLC2A11, HSCB, FBXO6, HTR1A, CD86, MYL12A, KBTBD6, MGP, LMBRD1, ZSCAN20, POMT1, COPS6, STX16, ADCY5, PIGB, SYT7, DNAJC6, ZNF600, CDKL4, KLKB1, SH2B3,
PPIP5K1, FHL3, KCNK16, RGL3, BOC, DTD1, GPD1L, HOXC4, DEFB126, KCTD21, EML6, SAMSN1, TNPO1, PGPEP1L, DHRS4, RBX1, KRT86, TRIM28, PEX26, PTPRC, HYLS1, SLC6A19, SYDE2, ZNF585A, CYBRD1,
RIMBP2, VGF, TMEM212, PEX19, SBK2, HEXB, DNAJC9, HGFAC, ZBTB24, MME, ZFYVE9, OR5M3, EHHADH, HOXD1, YES1, RAX, PIH1D2, SGIP1, CT45A6, PSAT1, PMCH, CRY1, FAM13A, SLC43A1, YIPF4,
RAD21L1, CAPN8, ADAMTS20, PSMG4, MAP3K6, CD276, LIX1L, DMRTC2, NAALADL1, SLC75A1, SLC15A2, EID2B, RASSF10, DNHD1, OR5K2, CXCL1, PIGU, ZC3H10, SIRT1, REPS2, SPATA17, GIP, CYYR1, AIG1, OR4K5,
QSOX2, CCR4, CTXN3, TTPAL, SPINT3, CFHR2, ADAM18, COX6A1, GRN, KRTAP20-3, CKAP2, CCDC110, SLC12A5, IMPA1, FGL1, NAV2, PHLDB2, ANKRD42, AQP6, TRIO, CYP2A6, SLC17A4, ESAM, COL27A1, CNBP,
NADSYN1, PCDH20, MTMR11, CP, TNRC6C, ZCCHC3, UQCRQ, SCRN1, ARHGAP21, ETV4, KBTBD7, GSTT1, TSNARE1, ZBTB8A, AK2, ARHGEF3, DSC3, BAZ1A, P2RY1, ABI1, PMP2, ICOS, MARCO, ARF5, GBP6,
NAA25, PRLR, CLC, SH3KBP1, DEFB125, USP28, TSC22D1, CHAF1B, PLEKHG3, NNAT, RPUSD2, ASTL, FOLR2, SIX4, CDHR2, TMEM14C, GGCT, TMC1, DIP2B, DPEP3, FBXL22, ACTR1A, TADA2B, RPRD1B, SATB1,
ANKRD33, ACTR8, KCNH6, BIVM, KLRC4, LHFPL2, ZNF823, TCF4, MC4R, MED21, GBE1, FTO, GRWD1, PHLDB1, NDUFA1, GCH1, C1QTNF8, TMEM59, SIGLEC8, CD247, TTC39A, LRRN4CL, CSDC2, DEFB114, SDF4,
PTN, IFI44L, XKR5, SLC6A12, ADD1, CYP4F3, MC5R, ZNF622, TAF13, RPL31, PSG2, KCNC2, RGSL1, CCDC149, TSPAN33, WNT6, SSC5D, RNF111, KCNJ14, ESYT1, ARK2C, PAQR7, CST3, GOLT1B, ZNF480,
PAPOLG, UGT2B28, LZTFL1, SPOCK3, RIPPLY2, FOXK1, HSPA13, IQCH, RARB, TMEM51, HSPA5, PLAC8, CMTM7, IGFBP1, MOCS3, ROR1, OR52I1, POMP, SLC5A9, COL10A1, CPO, FBXO38, LOX, ANK3, CTRC,
TCF7L2, MTCH1, HSDL2, MS4A1, THYN1, ITGB6, ARGLU1, SNF8, CALML4, ASF1A, ALPI, UGP2, PIP, OR8S1, TRIM68, RPP14, CGRRF1, PTCD3, OR8G5, FBLL1, ALDH5A1, DLG2, ZDHHC21, CEP120, SAP130,
SYCE2, ASL, SLC2A4RG, DTNB, YWHAZ, BBOX1, SEPHS1, AKR1B15, GRIK4, NFE2L1, LEAP2, FAM43B, SNX19, TRIM25, TMED5, ZNF763, HNF1B, GPR17, CYP24A1, OR4X1, CALB1, BRD9, CDC23, DNMBP, MAP1LC3A,
ARL5B, IFFO2, TRIM61, ASAP2, CELA1, PTPN12, LLGL2, BNIPL, PGLYRP3, ANKRD26, CAP1, INHBB, NUDCD1, BCAM, NOLC1, NMS, NTS, BATF, PRKAR1A, SIAH2, DMXL1, SLC43A3, NRIP3, KCNK1, DZIP1,
IL16, DDX47, APOBEC3B, TMEM72, AMELX, NADK, CHEK1, COL6A3, BIRC2, TBX3, STAC3, PGK2, MAP1S, LIPM, RIN2, SNRNP40, KRT78, GLIS1, AMN1, OR4E2, EFR3B, SULF2, FAM181B, PPM1H, HECW2,
PRDM9, CTNND2, PDIA3, CD37, C1QTNF3, RPH3AL, OR10R2, TFIP11, CT45A5, RNF181, ITPRIP, OR2B3, FRAT1, GPR78, UBE2E1, TNK2, ZNF83, INTS10, FXYD6, MTX2, CATSPER1, PPARG, HOXD3, LCE2B, ZNF503,
MEGF6, MAPK8IP1, NFATC2, MAN1A2, SMARCA2, TTC36, TF, TMEM121, TUBA8, ATP1A3, EHF, NKX2-1, COBL, OR1Q1, ATG12, FLI1, DZIP1L, ASIP, ZNF302, NUCKS1, SMPD1, SFTPB, MND1, CHRNA4, AP1G1,
ANGPTL4, MYH7, ELMO1, IL36R, POMC, CBX5, JAK2, RPL13A, AFAP1L1, GNB2, SRM, CALM3, YIPF5, MORN4, HPX, TARP, EDEM3, ITGA5, BEND6, KRT10, FOXD1, EPB41L4A, CST6, EIF3L, SCLY,
ADAMTS4, LNPEP, ETHE1, HPGD, OGG1, CRIM1, ARF6, FSHR, NOC3L, CTTNBP2NL, ASB14, ZNF829, TBCB, RUFY1, FRMD4A, COMTD1, RPL23, IMPG2, LETM2, CNOT3, MAFF, GH1, GSTA2, RPAP3, VPS29,
PAPPA2, ISOC1, PSMD1, CABP5, CA14, ZFP36L2, REG1A, SLC30A8, NTN5, DCAF7, OR2A7, CDK5R2, CD300E, KLRC2, HLA-DPA1, ZNF662, SERPINE3, IGFN1, PCTP, CDH12, TRNT1, CHI3L2, NAGK, PADI4, DSCAM,
RPF2, SYNGR2, TMEM109, KIDINS220, RHBDL2, CDH19, TRIM71, MYBPC2, KCNK9, SAP30L, PNRC1, CCDC85A, TAF3, GCLC, RTP3, WNT10A, CXCL5, GLDC, OSBPL9, ADAM33, GPX6, COL16A1, KIF1A, CCR3, KRT8,
DEFB134, ZDHHC24, RNGTT, S100Z, PCYT1A, TUSC3, TEX14, DST, POLR3E, GAS2L3, OR8B8, BACE1, HSPB8, LEPROTL1, PGAP1, ATG16L2, ASB10, SLC24A2, KRT3, ESR2, LPAR3, OR5H6, CCL11, GLP1R, MDH1,
YEATS4, CRNN, IFT81, CADPS, RRH, CHRNB4, DUOXA2, NSUN5, NVL, CAPN9, TECPR1, GOLGA6D, SKA2, RAB11FIP4, TIMM10, FIGNL2, TIMM17A, CTDSPL, ARHGAP27, AMZ1, NOX5, CNRIP1, MYO10, FBXO43, LRRC17,
NAA15, FOXRED2, FAT1, VTI1B, PSEN2, TBR1, MKRN1, TRPV6, CRYAA, MMRN1, PPP2R5C, CD79B, GUCY2D, NR1H4, SH3BGRL3, KDM1A, ANKRD46, SLC36A1, KCNRG, MCOLN3, WFDC10B, TAS2R7, ZC3H4, CATSPER3, ZNF329,
CKAP2L, ZNF277, API5, CLDN20, CREBL2, NFIB, PRSS23, VCF2, STBD1, KIF5C, SIX6, PCOLCE2, BCL2L1, UBR5, CORT, ITPR2, ZMYM4, LMNB2, ZNF524, PPP1R12A, BEST4, SLC45A4, FAM193A, ADRB1, USP5,
PLCB2, CALHM3, MRGPRD, HSPA4, CCDC81, GPR132, KLF15, CYP4B1, CEP135, MLF1, TNFRSF6B, STAT6, PLXNC1, ZNF420, PRLH, EPHA8, CIB4, FBXO17, RNASEH1, PIGM, BTBD1, GPR37L1, FAM53A, TRIM62, LGI1,
RBCK1, PPP2R5E, MYH15, NUAK2, MYOG, ZNF385B, NOP58, EFCAB5, GSTO2, CHRM5, EN1, HAVCR1, TFDP3, SIGLEC11, LPIN1, ACSS1, HOOK2, MTBP, RAB30, CRTAC1, SLC7A4, RANGAP1, RASAL1, GNG10, PGM1,
MUSK, SLC5A7, PLA2G2D, OAS1, TCTN2, UGT2B11, LRRC32, AHNAK, PHOX2B, LIPI, AAGAB, TAS2R9, NKX3-1, MED6, CCL26, TEX10, RNF144A, B3GNT6, TBC1D2B, CRH, ISL2, ARFIP1, BLOC1S1, TIMM13, RNF19A,
CLNK, ESYT2, DHX36, NXPH4, TAS1R2, USP32, GREM1, TMEM154, SLIT1, WWTR1, RAD17, HOXA4, GATC, ATG4C, ASB15, ARAP1, KRT74, SCNN1D, TYRP1, KLK6, SLC35C1, PDE8B, PKD2L1, RPS7, FCAR,
EGLN1, TMEM80, IRX5, NMD3, DIXDC1, IGFL1, INTS1, GFPT1, SEC11A, OR51D1, RAI2, GPHN, AGPAT3, FAM76B, POU2F1, OTUD1, TAOK3, SCAF1, OR2V2, NGFR, TRIM26, ZBTB9, FAM43A, TAOK1, COL9A1,
DMTF1, PYGL, KCTD10, RSAD2, SUMF1, TMED8, NDUFS8, ZCCHC10, SERPINB9, KRT33A, IBTK, IL5RA, MBIP, TMPRSS5, ATP10B, EPC1, RAB27B, HEATR6, METTL2A, IRF2BP2, RSL24D1, ST6GALNAC5, NBL1, GAP43, CIDEC,
KRT81, FMO1, DCAF11, LARS2, AGFG1, ARAP2, SIPA1L2, TIMELESS, MYLK3, PHYHD1, TH, HTR3B, SYF2, VAMP4, PKNOX2, CASP8, NYX, APOC2, AKAP7, SASS6, RNF112, UPP1, PPP1R15B, FABP4, FGD4,
FBXO45, PPP2R5D, ZNF341, RHAG, EPB41L5, PHEX, RRM1, MT1X, RPS3, SMS, SOS1, ACTR2, IQUB, LRRC40, SPATA24, SNX2, PHLDB3, WBP4, CRTAM, RLF, LHX3, COG7, DYNLL1, RBM25, RIMS1,
ZNF134, TOPBP1, NUFIP2, TMEM144, HPS4, ITGA4, COPS2, SYNJ1, FBXO36, MGMT, PMPCA, CFLAR, SGSM2, PEX5L, CSH2, PRKCI, CCR2, TM4SF20, CCDC83, NIPSNAP3B, KRT1, GPBP1, ENTPD6, SFRP2, PIAS3,
SLC25A38, NR1H2, UBL3, GIMAP1, CNOT2, MLPH, SCGB1D4, MED24, LARP4, PLXNB3, PTGER4, ZCWPW1, TOX, STT3A, CYP27C1, LSR, DSG4, EEF1A2, SHMT2, NDUFA5, GMFB, SPDYE1, TSHB, GFRAL, LGI4,
OR8U8, ANGEL1, PLXNA3, OAT, RNASEL, SCFD2, OR1L4, SNED1, BRD4, NSUN6, MTFMT, CD180, PEX2, ZNF383, MLH3, TMC3, CNIH3, TCF23, KTI12, ING5, CLDN1, POC1B, LPAR5, HESX1, ZNF606,
TOP2B, SUMO1, HSPA9, CD40, CACYBP, SNAPC1, FUBP1, PREP, PRR7, SLC44A3, ADAMTSL4, RHBDD2, THAP9, SLC5A12, ZNF551, OR5K1, SNX21, MYO18A, HDAC5, TSHZ1, PERP, SLC25A39, PSMD12, CACNG2, CLCC1,
TMEM45B, CRHR1, PPCS, FNIP1, CDCA2, IL1R2, ALPP, FBXO47, CCDC59, SNN, ADH6, ZNF239, TSG101, ADCY7, PODN, TNPO3, MRPS16, PIK3C2A, MFHAS1, TAS2R43, PPIAL4D, FEZF2, GAB3, ACTR10, SPZ1,
LRRIQ4, PDPN, ASAH2, ARHGAP10, ZNF678, SNX15, RFT1, KIF7, SERPINE2, ZRANB2, BEST2, CALR3, TARS2, SRI, CENPE, UPK1B, PPM1B, REEP1, ROBO1, BARX1, PLCB4, LGALS9C, CALCRL, ULBP2, TMCC2,
KPNA5, SIRT3, OR3A3, LIPT1, POU6F2, FCGR1A, STARD3NL, TNFSF8, TSPAN1, DUSP5, COL7A1, ZNF33A, SAMD9L, CYP2C8, SLC35A3, MYL5, SCNN1G, STAT1, RHOBTB2, PGM2, VPS33A, THAP4, NLRP9, SLC25A20, STK17A,
OMA1, DEFB128, CALML5, CARNS1, SEMA3G, SFTA2, LMAN1, SP110, OR6C65, DPF2, HEATR5A, TBK1, PTPN13, FAT3, SLC9A3, FGF23, SFXN2, ZNF607, VAV2, PSCA, PPP3CB, RCOR1, TTL, LCN2, ZNF396,
AKNA, UBE2Q2, ATP12A, RASSF2, ACTR1B, NID2, SKIL, FABP7, RAB6A, ATG4D, LSM4, CSRNP1, FKBP11, POLG, YOD1, DHTKD1, MAP3K9, OR10G2, SAMHD1, SMARCC2, ACTL6A, EXOC6, ZNF274, WNT3A, CNPY2,
SETX, RPA3, TMEM167B, GFRA3, ESRRB, ZNF397, ADRA1A, CHCHD3, NAE1, HS6ST3, PPAT, GPRC5A, LDLRAD2, CNTNAP4, NBPF10, SCGN, DDX23, PRKCZ, FHL2, MYL6, CACNB3, ITGB3, SDR39U1, CRK, CAPZB,
SNAPIN, SUCLA2, ERMP1, SESTD1, G3BP2, LEKR1, SCG5, GP5, DUSP11, SMC6, CABYR, DNAH1, CSRNP3, RAD21, ABI3, SPATA7, C2CD4C, TM4SF19, RBM12B, SCGB2A2, FASTKD3, WIZ, EPB41L2, NUP107, DLGAP5,
SLC24A1, SOCS3, TSGA13, PNPT1, PTGR1, CEACAM18, CACNA1D, PTX4, NRP2, DBN1, FIGNL1, SETD5, RARG, CDH22, TAF2, UGT1A8, XRCC6, PANX1, TARBP1, CCNI, AQP7, PPM1N, POU5F2, ANKRD53, PRKAG3,
LYN, SFMBT2, DEFB127, CAV2, SNRPF, ZAR1, BASP1, PGA3, DUSP4, IGSF11, TNFAIP3, OLFML1, ELMOD2, OR6C75, PDZRN3, DSPP, CDHR3, TTLL11, CCDC17, KIAA0586, IFITM3, MRGPRX2, SLC39A10, CA2, PPP5C,
CCL7, MAL2, RASA2, PPME1, OR5A2, SNTN, ZNF483, KRT25, PPFIBP2, THPO, NPY1R, PHYHIPL, GOLGA1, TLR6, SPATS2L, DCD, TNFRSF9, BFSP1, ZNF845, PLAA, LCE3B, CYP2U1, MYO3B, DNAJB4, MAGOHB,
BCCIP, WRN, PDE12, NMT2, PCSK2, PRPF3, TNFSF10, ATAD2B, CT45A3, RALGAPA2, KLF1, UBB, MSTO1, HOXD8, TMEM138, SLC13A3, MED9, RAPGEF3, ROR2, SNX3, AKR7A3, SLFNL1, DAPL1, ASZ1, TMIE,
DPH1, CDCP2, NOD1, CAND1, LIMD1, INSIG1, SEMA5B, KLHL27, AGGF1, RGS20, TMPRSS4, MYRIP, UBL7, PTPRN, PNPO, EDDM3B, BICD1, AFMID, ARMC2, KALRN, KCNN2, LYPLA2, ECE2, CCDC3, FJX1,
KNTC1, CETN1, KDSR, INA, PI15, GGCX, OR4K2, CTSG, CGNL1, DACT1, RPL17, UQCRHL, LCN1, ZNF283, FLRT3, ZMYND8, OS9, RICTOR, SPAG4, SRPRB, NFKBIE, COL8A1, IFT80, DGKI, POPDC3,
GLIPR1L2, VN1R4, LHX1, ITGB4, FCF1, ALDH1A1, FAM89A, SLC9A9, NAPG, ANKRD9, ZNF518B, LYZL2, SOCS1, SLCO1A2, PPP2R5A, TPRKB, SLC26A3, ST18, NAV1, SLC11A2, ATOX1, LRRTM2, SLC47A2, RILPL2, MSC,
DYRK2, STAR, KRT28, BLM, RNF126, CYP1A2, ARHGEF19, TAF4B, ANKRD35, SH3BGR, AQP1, SLC9A8, TOX3, NCOA2, PTPRF, DBNDD2, ELFN1, FANK1, COPS7A, ADA, SSTR4, TFR2, DMRTA2, TBC1D12, SPA17,
RHBDL3, TRIM8, OPRK1, RFX6, ACVR1B, MAP3K14, FABP12, OR4Q3, ABLIM3, HYAL2, SLC17A8, AP2M1, AKAP11, TOP2A, TAS2R16, ADRB2, PHF1, S100A11, TXNDC15, TCEA3, APLNR, LRRTM3, DYRK1A, TXNRD1, CCDC33,
CHCHD5, IDI1, ATAD5, COL28A1, PZP, ANP32E, ABI2, LTA4H, CRLF1, NRCAM, PRPSAP1, VPS13B, EPS8L3, FAM8A1, ITPKB, ANP32D, TTLL4, KRT79, LCE3C, ZNF415, OPN1SW, CEBPZ, PAX9, DLX1, PSG3,
CNNM1, DEPDC1, HIVEP3, IL18RAP, RIMS2, EPB42, REG3G, LAMC1, ARHGEF1, AGR2, PFDN1, CD248, NNT, IFI27, RXFP2, LCK, RCC1, SULT1E1, TGM1, GSTM2, PEX14, FKTN, GJC2, IQCB1, ATP2B4,
LAIR2, RAE1, DDX17, OPN3, PDRG1, IRS1, S100A8, VGLL4, TRIP11, PSMA1, TMEM61, KCNA2, PSPH, FCGR2A, SDS, DNAH8, KRR1, CELF4, DMP1, CD44, PTX3, AKR7A2, RAD1, MST1R, FAM149A,
BAX, ERMAP, UBE2T, LARP1, NDUFA9, PCBP1, ACRBP, ADAT2, NR5A2, PDK1, PAICS, CHML, TRAP1, DDOST, LYG1, ZNF17, UBA2, RNF168, CCDC88C, KIAA0319, CELA2B, ERLIN2, RNF17, HABP4, OVOL2,
SPINT1, RTP1, RFX8, PDE3B, DUSP6, AFP, ART3, ADIPOQ, MOSPD1, LMX1B, SLC38A3, CSRNP2, KLF8, UGGT1, NMNAT3, PITX3, KLC3, FBXO33, TIMD4, CLDN22, GFM1, SLFN12, RAB5B, KCNH2, HYDIN,
CDC42SE1, TRAM1, ANKRD22, TGM7, ENPP5

Gene list: FOXA1 25329375 ChIP-Seq VCAP Human
Study: PMID:25329375
